Organism: Rattus norvegicus
Source: singleCellBase
Tissue: Pituitary

Markers, PMID 31620083 (3):
- Hba-a1 (hemoglobin alpha, adult chain 1)
- Hbb-b1 (hemoglobin, beta adult major chain)
- Hba-a2 (hemoglobin alpha, adult chain 2)

Cell type: Erythrocytes, Pituitary
Papers: Cell Type- and Sex-DependentTranscriptome Profiles of RatAnterior Pituitary Cells
